Organism: Homo sapiens
Source: Harmonizome dataset GO Biological Process Annotations 2015
Set type: biological process

Genes (30):
BDNF, CDK5, CYFIP1, DCLK1, DCX, DVL1, ITGB1, LAMB2, LHX2, MAP1B, MAPT, NDN, NLGN3, NRP1, NRP2, POU4F2, POU4F3, PPP3CB, RAPH1, SEMA3A, SEMA3F, SEMA7A, SLC9A6, SLIT1, SLIT2,
SLIT3, ULK1, ULK2, USP9X, VCL

Set: axon extension
Long distance growth of a single axon process involved in cellular development. (Gene Ontology, GO_0048675)
Link: http://amigo.geneontology.org/amigo/term/GO:0048675
